mitochondrial complex V (ATP synthase) deficiency nuclear type 4
Danio rerio, Alliance of Genome Resources disease annotations

A mitochondrial complex V (ATP synthase) deficiency that has material basis in mutation in the ATP5F1A gene on chromosome 18q21.1.

Identifier: DOID:0060333
Synonyms: MC5DN4; mitochondrial complex V (ATP synthase) deficiency, ATP5A1 type; mitochondrial complex V (ATP synthase) deficiency, encephalopathic, ATP5A1 type
Parent terms: is a mitochondrial complex V (ATP synthase) deficiency
Child terms with annotated genes: mitochondrial complex V (ATP synthase) deficiency nuclear type 4A (1); mitochondrial complex V (ATP synthase) deficiency nuclear type 4B (1)
Evidence codes: TAS traceable author statement

Associated genes (1):
- atp5f1a (ATP synthase F1 subunit alpha): implicated, TAS PMID:41053757
